Compounds and their targets, DGIdb
Organism: Homo sapiens

PMID27537201-Compound-Figure17: HMGCR (TTD)
Quinoline derivative 1: HMGCR (TTD)
Quinoline derivative 17: HMGCR (TTD)
Sterol derivative 2: HMGCR (TTD)
Sterol derivative 3: HMGCR (TTD)
CRILVASTATIN: HMGCR (TTD)
2-cyclopropyl-4-substituted-phenoxy-quinoline derivative 1: HMGCR (TTD)
Lactol derivative 1: HMGCR (TTD)
Lactol derivative 2: HMGCR (TTD)
PMID27537201-Compound-Figure13c: HMGCR (TTD)
Sterol derivative 1: HMGCR (TTD)
TOCOTRIENOLS: HMGCR (TTD)
XZK-monascus: HMGCR (TTD)
Atorvastatin lactole derivative 1: HMGCR (TTD)
Hexahydro naphthalene derivative 1: HMGCR (TTD)
Hexahydro naphthalene derivative 2: HMGCR (TTD)
Hexahydro naphthalene derivative 3: HMGCR (TTD)
Pitavastatin derivative 1: HMGCR (TTD)
PMID27537201-Compound-Figure11: HMGCR (TTD)
PMID27537201-Compound-Figure15b: HMGCR (TTD)
Poly-substituted azoles statin lactone derivative 1: HMGCR (TTD)
Poly-substituted azoles statin lactone derivative 2: HMGCR (TTD)
Pravastatin derivative 1: HMGCR (TTD)
Quinoline derivative 16: HMGCR (TTD)
TERIFLUNOMIDE: HMGCR (TTD); DHODH (inhibitor; ChEMBL, GuideToPharmacology, TTD, TdgClinicalTrial)
PITAVASTATIN MAGNESIUM: HMGCR (inhibitor; ChEMBL)
PITAVASTATIN SODIUM: HMGCR (inhibitor; ChEMBL)
COMPOUND 1A [PMID: 2153213]: HMGCR (inhibitor; GuideToPharmacology)
COMPOUND 6A [PATIL ET AL., 1989]: HMGCR (inhibitor; GuideToPharmacology)
COMPOUND 11JJ [PMID: 1656041]: HMGCR (inhibitor; GuideToPharmacology)
COMPOUND 1 [PATEL ET AL., 1991]: HMGCR (inhibitor; GuideToPharmacology)
COMPOUND 33 [PMID: 17574412]: HMGCR (inhibitor; GuideToPharmacology)
COMPOUND 42 [PMID: 17574411]: HMGCR (inhibitor; GuideToPharmacology)
COMPOUND 4FF [PMID: 1656041]: HMGCR (inhibitor; GuideToPharmacology)
COMPOUND 41 [PMID: 17574411]: HMGCR (inhibitor; GuideToPharmacology)
COMPOUND 9 [PMID: 1992149]: HMGCR (inhibitor; GuideToPharmacology)
COMPOUND 4I [PMID: 2296036]: HMGCR (inhibitor; GuideToPharmacology)
COMPOUND 2T [PMID: 2296036]: HMGCR (inhibitor; GuideToPharmacology)
COMPOUND 2D [PMID: 2153213]: HMGCR (inhibitor; GuideToPharmacology)
COMPOUND 3 [DREYER ET AL., 1991]: HMGCR (inhibitor; GuideToPharmacology)
